# autosomal dominant distal hereditary motor neuronopathy 13

Organism: Danio rerio
Source: Alliance of Genome Resources disease annotations
Evidence codes: IEA electronic annotation

An autosomal dominant distal hereditary motor neuronopathy that is characterized by distal muscle weakness and atrophy affecting both the upper and lower limbs, resulting in difficulty walking and poor fine hand motor skills and that has material basis in heterozygous mutation in the BSCL2 gene on chromosome 11q12.

Associated genes (2):
- bscl2l (BSCL2 lipid droplet biogenesis associated, seipin, like): implicated via orthology, IEA based on BSCL2 (Hsa)
- bscl2 (BSCL2 lipid droplet biogenesis associated, seipin): implicated via orthology, IEA based on BSCL2 (Hsa)

Identifier: DOID:0081401
Synonyms: DHMN5C; DHMN VC; distal hereditary motor neuronopathy, Harding type VC; Distal Hereditary Motor Neuronopathy Type 5C; distal hereditary motor neuronopathy type VC; distal hereditary motor neuropathy, Harding type VC
Parent terms: is a autosomal dominant distal hereditary motor neuronopathy
